Organism: Homo sapiens
Source: Harmonizome dataset GeneRIF Biological Term Annotations
Set type: biological term
Association: gene-biological term associations from literature-supported statements describing functions of genes
Measurement: association by literature curation

Genes (37):
- ACAN (aggrecan)
- ADA (adenosine deaminase)
- ADAM12 (ADAM metallopeptidase domain 12)
- APOE (apolipoprotein E)
- CAT (catalase)
- CDH1 (cadherin 1)
- CDKN1C (cyclin dependent kinase inhibitor 1C)
- CDKN2A (cyclin dependent kinase inhibitor 2A)
- CGB3 (chorionic gonadotropin subunit beta 3)
- CRP (C-reactive protein)
- EBAG9 (estrogen receptor binding site associated antigen 9)
- EPO (erythropoietin)
- EPOR (erythropoietin receptor)
- ERBB2 (erb-b2 receptor tyrosine kinase 2)
- FLT1 (fms related receptor tyrosine kinase 1)
- FTL (ferritin light chain)
- GYPA (glycophorin A (MNS blood group))
- IGFBP1 (insulin like growth factor binding protein 1)
- IL1B (interleukin 1 beta)
- INHA (inhibin subunit alpha)
- INSR (insulin receptor)
- ITGB1 (integrin subunit beta 1)
- KHDC3L (KH domain containing 3 like, subcortical maternal complex member)
- LEPR (leptin receptor)
- MIR517A (microRNA 517a)
- MIR517B (microRNA 517b)
- MIR518B (microRNA 518b)
- MKI67 (marker of proliferation Ki-67)
- MMP2 (matrix metallopeptidase 2)
- NLRP7 (NLR family pyrin domain containing 7)
- PAEP (progestagen associated endometrial protein)
- PPARG (peroxisome proliferator activated receptor gamma)
- PPM1A (protein phosphatase, Mg2+/Mn2+ dependent 1A)
- PSCA (prostate stem cell antigen)
- PSMB9 (proteasome 20S subunit beta 9)
- PTEN (phosphatase and tensin homolog)
- TP53 (tumor protein p53)

Gene set: mole
